Organism: Macaca mulatta
Source: Gene Ontology annotations
Aspect: biological process
Evidence codes: IBA biological aspect of ancestor; IEA electronic annotation

Genes annotated directly (3):
- PACS1 (phosphofurin acidic cluster sorting protein 1): involved in, IEA
- TNFSF13B (TNF superfamily member 13b): involved in, IBA
- WDR37 (WD repeat domain 37): involved in, IEA

Further genes annotated to more specific terms (14):
RIPK3 SIVA1 TNFAIP3 DOCK10 TNFRSF13B NCKAP1L FOXN1 FADD GAPT SIT1 FAS ZC3H8 TRAF3IP2 AIM2

GO term: lymphocyte homeostasis
The process of regulating the proliferation and elimination of lymphocytes such that the total number of lymphocytes within a whole or part of an organism is stable over time in the absence of an outside stimulus.
Identifier: GO:0002260
Parent terms: is a leukocyte homeostasis
Child terms with annotated genes: B cell homeostasis (6); T cell homeostasis (9)
